microRNA set: AC121599.1
Species: Mus musculus
Database: miEAA, NPInter mature

microRNAs (13):
- mmu-miR-1298-5p
- mmu-miR-20b-5p
- mmu-miR-93-5p
- mmu-miR-106a-5p
- mmu-miR-6383
- mmu-miR-20a-5p
- mmu-miR-17-5p
- mmu-miR-370-3p
- mmu-miR-106b-5p
- mmu-miR-544-5p
- mmu-miR-342-3p
- mmu-miR-326-3p
- mmu-miR-330-5p
